histone H3K56 deacetylase activity, NAD-dependent
Xenopus laevis, Gene Ontology annotations

Catalysis of the reaction: histone H3 N6-acetyl-L-lysine (position 56) + NAD+ + H2O = histone H3 L-lysine (position 56) + 2''-O-acetyl-ADP-D-ribose + nicotinamide. This reaction transfers an acetyl group attached to a lysine residue in H3K56 to NAD, producing nicotinamide.

Identifier: GO:0140765
Synonyms: NAD-dependent histone deacetylase activity (H3-K56 specific); NAD-dependent histone H3-K56 deacetylase activity; NAD-dependent histone H3K56 deacetylase activity
Parent terms: is a histone deacetylase activity, NAD-dependent; is a histone H3K deacetylase activity
Aspect: molecular function
Evidence codes: IEA electronic annotation

Genes annotated directly (2):
- sirt6.L (sirtuin 6 L homeolog): enables, IEA
- sirt6.S (sirtuin 6 S homeolog): enables, IEA
